# organism form

Organism: Homo sapiens
Source: Harmonizome dataset TISSUES Curated Tissue Protein Expression Evidence Scores
Set type: tissue
Association: protein-tissue associations by integrating evidence from manual literature curation
Measurement: association by literature curation

Genes (2169):
LUM, MED12L, CYFIP1, CHD4, CD300LG, DAPK1, GSTK1, C1QBP, MBNL3, TMT1A, MGMT, ELP2, DPH5, ENO2, CDS1, ARL8B, ANXA8L1, ATP6V0E2, ACSS1, AMOT, ATAD2, ARHGAP6, GOLGA4, HTATSF1, EDC3,
LGALS1, DACT2, CALM1, CMKLR2, CALHM5, DACT1, ATRAID, AUNIP, KCNMB2, DRC9, ATP1A1, MAGT1, FRMD3, CTSS, ATP1B3, GLUD1, MAGEA11, F5, IL36RN, APOL2, FSAF1, BAZ2A, LGALS13, IFFO1, GPRC5C,
CRH, MANSC1, DCD, FASTKD2, CENPF, GMPR2, HS6ST2, HIF3A, DBF4, GTF2A1L, LHX4, ATG9B, CSNK1A1, DPF3, HACL1, ANXA2, ARIH2, BRD9, LIMK1, GRIK3, GIMAP6, ERG28, GPX1, CREB3, EPM2AIP1,
H4C4, AK3, EMB, CD19, COL14A1, CFAP298, LPCAT4, ACBD4, INTS5, ECI2, ARL5A, KLF4, KCNH1, CHD3, JKAMP, EGFLAM, ADAM9, KIF5B, ACVR1B, GAA, CTNNB1, CREB5, ARL6IP1, CLOCK, ANKRD49,
H4C1, DFFA, ARHGAP17, QTMAN, CSGALNACT2, CDYL, FKBP2, CMTM3, ABCB7, B4GALT1, CEND1, EVA1A, FBXO5, BYSL, GRPEL1, ADRB2, GP1BA, LDLR, BCL2L11, IL2, MIA2, CCKBR, FXYD5, KMT2B, GARS1,
AK6, HAAO, GOLPH3L, AKT2, DCAF13, COL6A2, GBA1, EIF2S1, DOP1B, H4C12, LAMA2, COPZ1, BTN3A2, E2F5, CGB8, ADA, UQCC4, CDK15, ARPC5L, CNTNAP3B, CYLD, ATP6V1G1, ATAD3B, MEX3D, CDON,
CRAT, MAF, FHL3, CDCP1, MED23, GATA2, AJUBA, IFT88, CEBPB, IGFBP5, FBXW5, FERMT2, DMTF1, CSGALNACT1, KDELR1, GNAQ, LRRFIP2, ADNP, GPANK1, ADH4, ARF6, CD300A, CRYBA2, APH1B, ATP6V1D,
METTL13, CCDC91, GMPPB, APPL1, CCN2, AFF4, HOXB9, LRRC41, CLDND1, ANKRD17, GLIPR1, KCNK5, CNNM4, HOXB8, CNIH4, ERMAP, ATP1A2, ADSS1, AHDC1, MAPK14, DMD, LRRC40, FCRLB, IPO13, GPBAR1,
BBS1, CHRAC1, CAMSAP1, GTSE1, ILK, CTTN, EDN1, DUSP18, DIDO1, DEAF1, ID1, ADRB3, ABR, FIBP, CENPC, CYP4F12, ADAR, HOXB7, AHSP, ITLN1, ADNP2, FAM120A, MAEA, FJX1, DHDDS,
HK1, COL4A2, EPHA1, FPR3, IQGAP1, FAM20A, FLAD1, MAN2B1, LAMTOR3, CREBZF, DEPDC1B, HNRNPA0, CSH1, COA3, EIF2A, A2M, CCZ1, KBTBD8, FCHO2, MED10, LVRN, CABIN1, ACTG1, COPS6, LUC7L2,
ELF1, MAP4, CALML4, ARMH4, CDK5RAP1, ADGRE5, APRT, FRZB, FGD6, MDC1, DAPP1, FRS3, FARP1, EPS8L2, FBN2, DHX38, ATG2B, IDH1, HOOK1, EPS8L1, ARL4A, MAP1A, CEP63, CCNC, BAZ1A,
FOXRED2, DDX41, ARHGAP12, DCP2, AUP1, ARHGEF17, KIT, CNTLN, ANGPTL1, GAGE2D, MKLN1, JUNB, EBP, DDC, ACVRL1, ASCC1, FREM2, MAL, KNOP1, GTF3C1, ACAD8, FER1L4, KMT2E, POGLUT3, DIP2C,
HS2ST1, ERBB3, ACD, CCSER2, APOL4, JUP, CLN3, CPLANE1, DDX52, CREG1, CYB5B, HSPBAP1, AKAP11, DNASE1, DST, ADI1, DNAJC10, KHSRP, CMKLR1, FRMD5, GOLGA5, MEOX2, CLSPN, EPHX1, BCKDK,
COPS4, B3GALT1, LAP3, BET1, H2AX, C8orf44, GDAP2, CLDN6, IRAK1, ALCAM, CAPZA1, EIF5A, BRCA1, ATP6V0A1, KDM2A, CD84, C1QTNF6, ODR4, EIF3G, KANSL2, GGT1, C2orf15, ARL1, COL4A1, ATP5PD,
DIRAS3, CLN5, LAMA5, ACOT2, MLST8, CSF3R, GUCY2C, LIMA1, ADRM1, CPM, CHTF18, LNPEP, ALPP, ANXA4, FCSK, GPD1, KARS1, LIMS2, CDCA3, IGFBP2, MAP2K7, EIF3K, GJB7, HMOX2, CHFR,
BMAL2, HPGDS, ASXL2, MEAF6, CDKAL1, DIMT1, CNOT2, HSD17B12, GHRL, MAP2K6, KIF26B, ALKBH7, DCK, ARHGEF10L, ADGRA2, CYTH3, ACOT4, ATPAF1, CSNK1D, EVI5L, CCAR2, ITPA, CLTC, WASHC3, CPVL,
CEP250, G3BP1, H3-4, CES1, EEF1D, DIO2, CCZ1B, DRAM1, AGAP1, GFER, LGTN, DENND4C, LSR, LARP4, KIF20B, ARHGAP35, FCGR3B, ALDH7A1, EYA3, CPD, DYNLT3, CNBP, LIN28A, EIF3J, HTR1D,
MEF2A, BAGE3, EPHX3, IMP3, MECR, CDK4, MED1, GOLPH3, ING4, FGG, MAD1L1, ATG4C, LYPLAL1, ANAPC11, CCDC136, GTF3C3, LCP1, FAXDC2, HEMGN, GNMT, COL5A2, GCSH, ERMARD, ADCYAP1R1, CORO2A,
DNAJC11, CYP4V2, BCHE, D2HGDH, ARHGAP25, ELOVL6, H4C5, CYRIA, AFF1, CRBN, MBIP, CCNH, BCKDHB, ECHS1, CCAR1, H1-0, ISYNA1, HEY1, EGFL6, CXCL14, FAR2, AFDN, CLDN7, AHNAK, KCNJ6,
MKRN2, ATG101, DDTL, DDX27, FADS2, HNRNPAB, HBS1L, ASMTL, KIAA0319L, AGPAT5, DPP8, GALNT18, KLHDC2, HOXB2, LYPD5, BCL7A, ATG4B, ECHDC2, HIGD1B, LYPD3, BAIAP2L1, GINS4, ODAPH, CYP4F3, FOLR1,
ADRA1D, MFSD8, ACTN1, ALG13, LAMP2, CXCR3, GCNT2, ME2, MKRN1, DAZAP1, CUL4B, ABI3BP, COX15, ATM, CEACAM19, CPNE8, CASS4, ENOPH1, CWF19L1, INPP5F, GCGR, EHD4, INPP5B, IWS1, IL1R1,
DHX15, INTS3, CREM, AGFG2, CARD8, LY86, DUS4L, GAR1, DCLRE1B, CEPT1, ESRP2, FYTTD1, BRAT1, CLPTM1, CLK3, DNAJA3, ABRAXAS1, TSLIG2, GOLGA7, CBR4, MAOA, ARPP19, HAPLN1, HECTD4, AGPAT3,
FMO5, PUDP, HSPA12B, FUT8, CLDN14, MCMBP, KCNJ8, BMPR1A, CGB7, CTDSP1, ATIC, ALDH4A1, CUX2, DOCK7, FBL, ERI2, ATP5IF1, MCM5, CD69, LDHA, ATP2C1, IFI30, ITIH4, ENOX1, H4C8,
CDK2, ADSL, CHEK1, CAPN2, H4C9, CENPO, FCGR3A, HACL2, KRT18, LGR5, MACROH2A1, FRA10AC1, FAHD1, KYAT3, BBS12, MLH1, IQGAP3, CLEC4M, EXOC2, CASP5, MAGED1, ADAM10, EPX, ERCC3, EDEM3,
HDDC2, CFAP410, FECH, GAPDH, DYNC1H1, GPC3, AFTPH, LRP8, KCTD12, CCDC59, KCND1, LEP, DHRS12, KLHL5, HPSE, ACSL3, ADAM15, KLF7, FBXL3, GUCY1A1, ALG6, COQ7, ATP5F1C, EMSY, EIF4EBP1,
MBP, GPER1, AP1S1, CMAS, COLEC10, GPHRB, BCL7B, FAM50A, COBL, IGBP1, LAMTOR5, BPTF, CHMP6, CXCL11, CLC, EMC8, IFT43, EZR, DNPEP, CSF1R, MEIS1, FMOD, ELMO2, MAP4K4, KLHL8,
L3MBTL2, AKR1B1, FUT7, ACTL6A, ANAPC1, ABHD2, ATP11C, CAT, KCNE5, CYP4B1, BCL11A, EHBP1, ABCC13, CDKN1B, AHCY, LAMC3, CBR3, GPD1L, ADAMTS9, GLIPR2, CAND1, ARAF, AKAP8L, CRYBG1, H4C14,
GYG1, CAND2, CLPP, MIR3187, DHX30, HNRNPUL1, CRABP2, FAM162A, CYREN, CSE1L, GMEB1, CREB3L1, CHST1, INPP5E, MAPKAPK5, C1QTNF3, ENPEP, GALNT11, DUSP12, KRT19, ADGRG7, EPN3, MARCHF7, EPRS1, FGF22,
FMC1, DHX58, INTS6, SINHCAF, HSH2D, MICAL1, LMBR1, MED29, KMT2A, HYPK, MEFV, AHR, LGALS14, FOLR2, GPATCH2, AGTR1, CCNL2, ADPRM, FZD5, FAM156A, HRH4, ABI3, FNDC5, MDH1, METAP1,
GFM1, KIF11, MEG3, KLF12, GREB1L, ABI1, DYSF, CTBP1, ARHGAP45, EPC1, APLP2, CD46, H4C3, BRWD1, DNAJC8, KIFAP3, INSIG1, CSTB, IMMT, HSPA4, ATAD1, EPOR, ING3, ITGB3BP, DENND5A,
KLF6, HHLA1, ANKS6, MID1IP1, AHCYL1, DSCC1, ANK3, INSL4, KCTD2, CACNA1A, GORAB, INMT, FGFR1, BCAM, ATOH8, ALKBH4, LRRC59, LILRB4, CXCL9, CCN1, AHSA1, AZI2, COX4I1, CRTAP, CNN2,
CALM2, CKLF, ITGB1, IL12RB1, KIF2C, ATG10, HSPB1, GFI1B, APOM, ATP6V0E1, CAB39L, CDCA8, ENKD1, CTU2, DUSP9, FABP5, ARHGAP27, CTSB, ACP2, DGCR2, IK, GPR31, COQ10B, LSS, MED15,
DLK1, HPS5, LAMB4, ADAMTS18, CNPY3, GIMAP5, EPCAM, COL2A1, ASF1A, INIP, LEPROTL1, DLL4, DGKE, FPGT, GUCA2A, IFI6, FLNB, HSPA8, DDOST, HERPUD1, KDSR, RUSF1, BAG3, CREB3L2, ITGB3,
DHX32, HBG1, DIP2A, ARF3, HM13, KDM7A, LAT2, DAXX, ARHGEF12, FAM171B, ETS2, FNDC3B, CREB1, LTV1, HSP90AB1, BTG2, ASNSD1, ERVW-1, CXCR1, DCLRE1C, HOXB3, ITGAE, GPHRA, COA1, CCL2,
LRIG1, ITSN2, GSTO1, CYB5R2, MAD2L2, AP4S1, KIF1B, DEDD, KANSL3, MIB1, AARS1, KANK4, AGTPBP1, CEP57, EIF4E2, KLC3, CHAT, GM2A, EYA2, H4C15, ENTPD6, C1GALT1C1, DNAJC4, CDKN1C, GIGYF2,
SLC49A4, CGN, ALG10, GANC, KHDC3L, AGA, FN3KRP, LAMC2, AAGAB, AGTR2, EOGT, JHY, CCNDBP1, KRT23, CDK16, HERC2, CALM3, CGGBP1, ISL2, DNAJB4, ACE, CYP19A1, GATA3, HNRNPA2B1, DDX17,
TMEM268, CGA, ADGRG6, LSG1, GDNF, ARID3A, CRTC1, MIA, FYB1, ERRFI1, GINS2, EXOC3L2, ASPG, FBXW7, IQSEC1, CHRNA9, H2AC11, DNAJA1, GRHL2, HSPA1B, MAN1A2, DLX4, DNAJC1, CERT1, EIF6,
ANKHD1, COPE, FBH1, IGDCC3, BUB3, MAP2K5, ITGB6, FETUB, GPAA1, COL4A5, DDT, ACAP2, G2E3, ATE1, EMD, ARFRP1, DENND2D, MFF, SLC60A2, C1QL3, EME1, IFT74, MAP1B, GNA12, IRF1,
DPH7, CARHSP1, WASHC4, FGFR2, ESM1, ING5, CSNK1G3, APOBR, LSM3, FSTL1, AHNAK2, ENTPD1, HTR2C, B4GALT7, CDCA7, GCDH, ARHGEF39, GSTM1, CLASP2, ABCF1, HBA2, CDC5L, MAPK7, GGT5, B4GALT4,
C1QL1, CEP128, CD109, CDC42EP1, CISH, ENO1, CDC42EP2, EDNRA, BMP1, LNX1, CGB5, ANKRD33, AKT3, APCDD1, FTSJ3, KRT7, LRIF1, KIAA0586, MIGA2, CLP1, BBS2, ETFB, LRPPRC, FASTKD3, CDH1,
CSTF2T, ADGRG1, HECA, GPSM3, EVI2B, C11orf68, ICAM4, COG4, FRAT2, FLVCR2, ARMCX2, LINC00596, CYP4F2, CAPN15, FIP1L1, BZW2, GORASP1, FADD, TLE5, COPS7A, KDM4D, CDC14A, ABHD14B, KDR, EFEMP2,
LUC7L, G3BP2, CHAMP1, FGF5, GSR, CTNND1, ALPG, ARRDC3, HUWE1, BLTP2, DAGLB, CHPT1, MAFB, CEP290, GNB2, CTSC, ITGA2B, IARS2, MEN1, IMPDH2, FIBIN, MIPOL1, FOXK2, DAB2, CSNK1E,
GPR87, CD209, LTAP1, DACH2, EBF2, HRH1, FBXO25, ARPC2, H1-1, LPL, KDM4A, H4C13, DDX54, HYCC1, CYP1A1, CNN1, CENPU, HAP1, MANEA, KIF15, FAM3B, FAM234A, B3GAT3, HS3ST3B1, CBX8,
FBXO9, CDC34, MARCKSL1, CBX3, CTDP1, DNAJC7, EIF2AK2, AKAP19, MID1, ALG2, IL36B, KLHDC3, FLRT3, GSTA3, GLMP, CEBPG, CRNKL1, EDA2R, HEMK1, COMT, HDHD5, BEX4, LCMT1, IGFBP4, JAG1,
RADX, CUX1, FUCA2, CHMP4A, FOXB1, ABCG2, DNAJC13, MAFF, DCTN4, SACK1D, ABHD17A, DEPDC1, LIMK2, DYRK2, EMCN, CNN3, MED11, CEP20, GLP1R, EIF3E, AP2M1, DROSHA, CYP27A1, CHCHD1, ARHGAP4,
BOC, ECD, FOXP1, AOAH, BMP7, GLIS1, L2HGDH, CARD19, FANCD2, GAK, IL1RAP, IFNA2, ABTB2, EMC4, FKBP1A, ERLEC1, ASB3, ARHGEF6, FCGR2C, HSPBP1, KAT7, CCL11, ITSN1, HYAL2, JTB,
FEZF2, C1D, ARL2, LIN7C, EFCC1, CDK11A, EEF2K, CD14, FPGS, GET4, EXOSC10, GUCA2B, KLF11, CEP85, KRTAP1-5, FGF3, HOXB6, COX4I2, DEPP1, BACH1, GOLGA2, MAN1B1, EIF4G1, FN1, METTL5,
LTN1, BNIP3L, ECI1, HNRNPU, DENND1A, EIF3C, GPN1, IRF6, CCNB1, DYNLRB1, ATP6V0A2, FNBP1, HMGXB3, DNAJB14, KCTD21, EYA1, HGSNAT, GNG5, GALNS, CANX, JAM2, FUBP3, ENSA, ECE1, ATP5MG,
ILF3, GMPS, AASDHPPT, POLR1G, DLX3, CUTA, ANTXR1, KCNQ5, MBOAT2, CTCF, HTRA4, VIRMA, FEM1A, ADAMTSL4, BRCA2, FBXO31, CD44, DDX20, ITPKC, AP3S1, GJA5, LRFN1, CWC22, FNDC3A, C9orf78,
DNAH1, GOSR1, ANXA8, HOXA7, IPO9, AP3D1, DCTN2, KHNYN, GSTZ1, CCP110, AFF2, KANSL1, ENG, HACD3, COL6A1, CHD7, CYB561A3, IL17RA, CRK, DHRS4, HIF1A, DSC2, ABHD17C, DENND2A, GMNN,
BRD7, CD274, IGFBP1, MLF2, MFSD2B, CHTF8, ACOXL, MTRES1, ATRIP, ABHD8, CLEC1A, HMGA1, ARL6IP5, MED17, GTF2IRD1, MYORG, CNOT10, HPS1, CFDP1, KDM3A, LHX2, CLIC5, KIF22, GHR, ECHDC3,
FGF2, ACSF3, CCRL2, IGHMBP2, ARHGEF3, GNLY, MIDN, DNMT3L, BTN2A1, SACK1H, ESRRG, MACIR, ARL5B, DAG1, IGHG2, CHURC1, BCL9, LSM14A, CATSPERB, INTS11, MECP2, ALDH3B2, CCDC167, CYP3A7, AFAP1L2,
HERPUD2, HP1BP3, FTL, CEP135, BOD1L1, GLT8D1, HAVCR2, CTDSPL2, MFAP3, EIF2S2, ENDOU, PRXL2B, CFL2, KIF13A, BCAT2, MAP3K3, LATS1, EPHB3, HBA1, EMP1, ACER3, MFAP4, CETN2, DQX1, DUS3L,
DDX21, MBLAC2, AMPD2, KLHL27, HNRNPLL, CEBPD, EFL1, BTK, CLCN2, GRB2, MINDY1, BUB1, COX7A2L, CSHL1, CALD1, ATF5, ABRAXAS2, HAUS8, FLOT1, H4C6, EIF3B, BCL6B, ABCF3, ANP32D, CHD1L,
ESR1, CYP7A1, IFT25, BMP4, HYOU1, GH1, KISS1, CC2D1B, CGB3, ADAM12, C19orf47, DNM1P46, LIPA, AKAP17A, ACP1, CBX5, CXXC5, C14orf93, ATP13A3, B3GNT3, RIPOR2, COTL1, LIG1, CLPTM1L, ABCB9,
HNRNPD, BIRC7, BABAM1, EDARADD, HIKESHI, MEST, CCL13, GNB4, MAFK, AP5S1, CHMP5, COL3A1, FMR1, EXOSC2, LYPLA1, COL5A1, ABHD10, EXTL3, GXYLT1, COL15A1, GULP1, C6orf89, COL1A2, DPP4, HNRNPC,
GBP1, KCTD14, CAMTA2, GNL1, FAH, LPCAT2, BLVRA, FLT4, GDPD3, ABCA12, DDR1, CERS2, ALAS2, COQ6, ACTB, CST3, GBGT1, DIO3, MED14, ENPP1, CHSY3, INPP5A, KLHL42, GAN, CERCAM,
ATG9A, FZD10, DLX5, ALB, ATG7, CPQ, MFSD2A, CD36, GPCPD1, DCAF10, ATG16L1, CES4A, APEX1, APH1A, IER3, HELB, EPHX2, CD164, CALCR, DUSP5, AGO1, METTL18, EDEM2, IDO1, GK,
CIAO2B, HNRNPM, MAGOH, DNM2, LPAR6, GDF5, KIR2DL3, MCM2, GPATCH1, ACTN4, ADHFE1, CMBL, CAAP1, CRACR2B, CD300LF, AGFG1, FLT1, CALR, GPR137, GJB1, DCXR, GJB3, HMGB2, IKBKG, MIS18BP1,
HIC2, ARMC6, EIF4A3, CELF4, CCPG1, AADACL2, CD63, HGS, ARPC1A, EWSR1, HOOK3, ILKAP, ACYP1, GLTP, GCNT1, TRMO, LAMP1, KCNIP2, MCTP2, GLMN, LRRC32, CEP170, HAUS1, BRAF, ANTXR2,
ELK3, EIF4G3, C6orf120, GTF2F2, HMG20B, S1PR3, CTTNBP2, LAMTOR2, EXT1, ACP3, EIF2AK1, LOXL1, GLYR1, DDX31, EPC2, BMF, IL33R, ARID5B, EIF4ENIF1, GSDMB, ERGIC2, CSTF3, DET1, GLB1, EGFR,
COG8, HACE1, AOC3, LUC7L3, KDELR2, BATF2, MAPK6, FYN, ACADVL, ACOT7, FBN1, AVEN, L3MBTL3, HERC1, BCO2, CMA1, CFD, DAAM1, CSF2RA, MAP3K4, DEPDC5, CKAP4, ABCB6, ELL, COL5A3,
CNNM2, GJA9, ADGRE1, EXPH5, EXOC7, DPM1, KCNJ11, LGMN, CCDC80, ACSL4, HNRNPR, EDA, ANO6, CDK5RAP3, DLX6, ATG5, FBLIM1, IRX4, FANCA, FSTL3, EEF1A1, DISP1, CEP72, CBR1, GUK1,
EIF1AX, ATP2B4, CSRNP3, ANGPT2, EIF3CL, FARP2, ERVFRD-1, CYSLTR2, CCSAP, DNAJB6, DPCD, JMJD1C, DCPS, ALG5, HSP90AA1, CCDC184, CLMN, GMPPA, CPPED1, DDX28, ITGBL1, FEM1B, KLF10, LMBRD1, MIER3,
CCR7, CALHM4, MLLT10, KAT5, DNAJA2, ILF2, DEGS1, CCNB3, ADCY4, FCGRT, MAEL, ISY1, GJA4, ASAP2, FBXO33, CCDC107, LSM5, CNOT4, MAP4K1, CCNE1, FGD5, CORO6, CHCHD7, GALK2, GRAMD4,
CNIH1, LRRC8D, IL6ST, CCND1, DDAH2, COL6A3, CMTM7, ACOX1, CLEC3B, CNTN2, ITGB8, HAND2, LSM2, HMGN4, HEATR1, ACVR1, COQ9, ASIC3, AMFR, ACTR3C, C5AR2, CEP97, CDC73, AMELX, CYRIB,
GSKIP, FREM1, FGF8, DHX9, HTR7, FANCI, GAL3ST4, AATF, EPS15, EPS8, ABCA9, CLEC7A, LARP1, IL10RA, MADCAM1, AHSG, BUB1B, COPG1, BID, FBXO27, GCM1, HTRA1, CD2BP2, CRYZ, FXYD6,
DYNC2H1, DKK1, LRRC8E, DDX18, FRS2, ADCK1, CORO1B, CPOX, MCM6, CIAPIN1, KLHL22, LRPAP1, APOL6, CTSA, APOL1, MBTPS1, AHRR, LEPR, LARP6, GRAMD1C, AK2, BTF3, CUL5, KLHL31, HDAC6,
FOXJ2, ATP5MF, APOBEC3H, FAM174B, FUCA1, EIF3L, EFTUD2, LIFR, COQ8B, H4C16, BRCC3, AMOTL2, COL16A1, CTAG2, KANK2, ARMC1, DBNDD2, MATN4, MGAT2, ZNG1A, LIF, IDH3G, HS3ST5, FSD1, ERGIC3,
ABHD17AP1, CNOT1, LAS1L, SHTN1, GALC, MAGED2, BLOC1S4, COX16, ADD2, H4C2, CSF1, ELP5, EBAG9, KRTAP26-1, FHL2, ATG4D, IL37, CLXN, KDF1, ANGPTL4, LBH, CENPN, JPT1, CGNL1, H2BC13,
MINDY3, CHRDL1, ELN, FKBP5, CFAP263, COBLL1, MRTFA, APOL5, ALAD, CDH5, ATAD5, ACTR6, GABARAPL2, EEF1G, GP1BB, HSD17B1, COLEC12, ALPK1, AIMP2, GPR183, ARL17A, KAT8, FCGR2B, EDC4, CPAMD8,
GGTLC2, CDIPT, LIPG, ANXA5, CLU, EIF3D, FAM120B, CTBS, FAM76B, AASDH, FGF9, ANAPC15, DLX1, CNPY4, CNKSR1, FBLN5, UTP25, CREBBP, CHTOP, FOXO3, ANKRD46, BLOC1S6, CAST, MKNK1, ARL17B,
LARP4B, FARS2, GALNT7, ARF1, ARPC4, EPN2, CSRP1, CYB5R3, COL23A1, BIRC2, BCL2A1, BNIPL, DPP9, CMTR2, LEFTY2, IFRD2, FCN3, BTD, GMPR, BSPRY, LRBA, CAMKK2, EPYC, BAIAP2, MASP1,
AKAP12, ARRDC4, ESAM, MAP2, CFLAR, HIGD1A, ABCB8, GBP4, APRG1, LIMS1, COL7A1, IGFBP6, MAVS, GSK3B, ARHGEF5, CTNS, DCP1A, ALS2CL, FAU, FLI1, EHMT2, CNOT7, KCTD3, BRD4, ARMCX4,
AGGF1, ISM2, DERL3, CERS4, CDC37, EDNRB, AIF1, LAD1, CD248, LIMD2, DLX2, ARMC10, KAT6A, BIRC3, EFNB1, HK2, INSR, CSTF2, HGF, EEF1E1, CIRBP, UTP4, COG3, APOL3, MC5R,
HLCS, ZNG1C, ARID1A, LMNB1, ATP4A, DNALI1, FYCO1, ANKRD26, HDLBP, AADACL3, EXO1, CAPN1, MCL1, KLHL25, IMP4, FLYWCH1, FOXRED1, HNRNPF, CHST2, CYP11A1, ACKR3, DDB1, ASTE1, JMJD6, ARB2A,
EDN3, KIFC3, CACHD1, ATG16L2, LYPLA2, DCAF11, ABI2, ARHGEF15, FNTA, AMELY, IGF1R, CHST3, LRRN2, BRF2, CTPS2, H4C11, GPX3, CDK7, CA5A, ITCH, DTNBP1, CD68, ACTR1B, ABLIM1, LTBP4,
FAP, GOLGA3, AMZ2, GDF15, ASPN, HERC6, CCDC47, KLF5, C14orf180, ETAA1, DNAJB1, EHMT1, ANAPC4, DDX6, MCM8, DEFB4A, GH2, AEBP2, COL18A1, MARCHF2, ATP5F1B, CCNJL, EFHD1, ITM2A, CASK,
ACP5, GTF2H5, DLAT, EIF4E, LOXL2, ARHGAP26, MICALL1, CLINT1, CHID1, ERO1A, IL22RA2, DARS1, DOCK1, AKTIP, FAM220A, MBD5, CDC42, RMP64, EFCAB14, GTF2H4, HBG2, METAP2, ATP5MJ, GPRC5B, LMAN1,
CENPT, GPS1, EHD2, GCK, DDB2, ACTR3B, DCTN5, HERC5, CPSF7, COPS3, CCNB1IP1, BCL2L13, AP1M2, GNGT1, EMC6, CCT5, DZANK1, GPR157, ENAH, IFT57, GPR20, IDH3B, DDX19A, CCND2, GPR34,
AKAP9, LRRC1, CDC14B, EML2, CXCR2, AMD1, CALCA, MED6, HSD17B7, ARL8A, CALCRL, ITGA5, FBXO3, MESD, HSD3B1, MCOLN1, METTL2A, BLOC1S2, CASKIN2, CLCN7, ZNG1E, HSPA1A, ATP13A2, GABARAPL1, CDK13,
ABL2, GRAMD2B, HPS3, MAPKAP1, FRMD6, ARF4, E2F6, FZD6, HMGCS1, FGGY, METTL3, ARSB, IMPA1, MED9, MASTL, ELSPBP1, CHMP1A, AP1AR, KAT14, HTR1B, ICE2, KCNMA1, FOXN2, GTF2IRD2, CD34,
KRI1, MECOM, LTK, CCND3, DPYSL2, MED4, DDHD2, GGA1, DHCR24, HSD11B2, HOXB4, DMAP1, LACTB, HAUS4, DNAH7, ATRX, KIAA1549L, CSH2, BRMS1, MIGA1, MAU2, CPNE2, ARGLU1, BAALC, CA4,
DHPS, EIF4A1, FARSB, ETFDH, INA, GLS, GUSB, EIF4EBP2, ARFGAP3, AHCTF1, HLA-G, FRAS1, CASP4, CFL1, EHHADH, ACER2, LPAR3, MCOLN3, CSN2, EEF1B2, FAM110A, ADRB1, KLRD1, ESRP1, ASB1,
GATB, GDI2, H2AC12, MED13L, GAPVD1, DOCK11, GMFG, KCNN4, MAT2B, B3GNT1, AURKC, ENOSF1, RIPOR1, GRPEL2, ABHD13, GRHL1, DNAJB11, MAPK11, FOXF1, ATF7IP, CLNS1A, ACBD3, GIMAP4, DYNC1LI2, HSPA4L,
EPG5, AIF1L, CYB5D1, CSRP2, INO80E, ATF4, CASP8AP2, BMPER, FKBP4, DHX29, CLEC2D, DDX56, HNRNPH3, CTBP2, CRISP3, HEBP2, ERCC6L2, FDX1, LOXL4, ENDOD1, GIGYF1, HPGD, GPR82, FOCAD, KRT8,
IPO4, BEND5, DSTYK, ARHGEF1, CIB1, CAPG, EMC1, ACOT9, CAPN6, GTF3C4, GALNT10, CDC23, FOXO1, MCM10, ATOSB, FBLL1, HNRNPDL, CYBRD1, ALG3
